Relations of Homo sapiens TRIM9 in MSigDB transcription factor motif sets, through Pathway Commons

TRIM9 has its expression controlled by BACH2; FOXF2; JUN; LEF1; REST.